Heart defect-tongue hamartoma-polysyndactyly syndrome
Homo sapiens, Orphanet rare diseases and associated genes

A rare, genetic, multiple congenital anomalies syndrome characterized by congenital heart defects (e.g. coarctation of the aorta with or without atrioventricular canal and subaortic stenosis), associated with tongue hamartomas, postaxial hand polydactyly and toe syndactyly.

Identifier: ORPHA:1338
Parent terms: is a Multiple congenital anomalies/dysmorphic syndrome without intellectual disability; is a Genetic multiple congenital anomalies/dysmorphic syndrome without intellectual disability

Associated genes (1):
- WDPCP (WD repeat containing planar cell polarity effector): disease-causing germline mutation(s), PMID:25427950
